Organism: Rattus norvegicus
Source: Gene Ontology annotations
Aspect: biological process
Evidence codes: ISO sequence orthology

Genes annotated directly (1):
- Hnf1b (HNF1 homeobox B): acts upstream of or within, ISO

Further genes annotated to more specific terms (16):
- Mir216a (microRNA 216a)
- Osr1 (odd-skipped related transcription factor 1)
- Wnt11 (Wnt family member 11)
- Greb1l (GREB1 like retinoic acid receptor coactivator)
- Lhx1 (LIM homeobox 1)
- Pkd1 (polycystin 1, transient receptor potential channel interacting)
- Wnt9b (Wnt family member 9B)
- Efnb2 (ephrin B2)
- Mir217 (microRNA 217)
- Pax2 (paired box 2)
- Gata3 (GATA binding protein 3)
- Epha4 (Eph receptor A4)
- Bmp4 (bone morphogenetic protein 4)
- Mir216b (microRNA 216b)
- Epha7 (Eph receptor A7)
- Gpc3 (glypican 3)

GO term: nephric duct development
The process whose specific outcome is the progression of a nephric duct over time, from its initial formation to a mature structure. A nephric duct is a tube that drains a primitive kidney.
Identifier: GO:0072176
Parent terms: is a tube development; is a kidney epithelium development
Child terms with annotated genes: mesonephric duct development (12); nephric duct morphogenesis (14)
